Gene list: poc1a
Species: Homo sapiens
Database: Harmonizome dataset GeneRIF Biological Term Annotations
Description: POC1 centriolar protein A. POC1 proteins contain an N-terminal WD40 domain and a C-terminal coiled coil domain and are part of centrosomes. They play an important role in basal body and cilia formation. This gene encodes one of the two POC1 proteins found in humans. Mutations in this gene result in short stature, onychodysplasia, facial dysmorphism, and hypotrichosis (SOFT) syndrome. [provided by RefSeq, Sep 2012] (NCBI Entrez Gene Database, 25886)
Set type: biological term
Association: gene-biological term associations from literature-supported statements describing functions of genes
Measurement: association by literature curation

Genes (2):
- POC1A (POC1 centriolar protein A)
- POC1B (POC1 centriolar protein B)
